Harel-Yoon syndrome
Homo sapiens, Alliance of Genome Resources disease annotations

A syndrome that is characterized by delayed psychomotor development, intellectual disability, truncal hypotonia, spasticity, and peripheral neuropathy and that has material basis in heterozygous mutation in the ATAD3A gene on chromosome 1p36.

Identifier: DOID:0081395
Synonyms: HAYOS; Ocular anomalies-axonal neuropathy-developmental delay syndrome
Parent terms: is a autosomal dominant disease; is a autosomal recessive disease; is a intellectual disability; is a syndrome; is a peripheral nervous system disease; is a Neurodevelopmental Disorders; is a Psychomotor Disorders
Evidence codes: IAGP association of genotype and phenotype; IEA electronic annotation

Associated genes (3):
- ATAD3B (ATPase family AAA domain containing 3B): implicated via orthology, IEA based on bor (Dme)
- ATAD3C (ATPase family AAA domain containing 3C): implicated via orthology, IEA based on bor (Dme)
- ATAD3A (ATPase family AAA domain containing 3A): implicated via orthology, IEA based on bor (Dme) | implicated, IAGP
